microRNA: mmu-miR-687
Species: Mus musculus
Database: DIANA-TarBase v9

Targets supported by HITS-CLIP (6):
Krt6b, Eif4g2, Appbp2, Macroh2a1, Ywhab, Shcbp1
